G-quadruplex DNA binding
Canis lupus familiaris, Gene Ontology annotations

Binding to G-quadruplex DNA structures, in which groups of four guanines adopt a flat, cyclic Hoogsteen hydrogen-bonding arrangement known as a guanine tetrad. The stacking of guanine tetrads results in G-quadruplex DNA structures. G-quadruplex DNA can form under physiological conditions from some G-rich sequences, such as those found in telomeres, immunoglobulin switch regions, gene promoters, fragile X repeats, and the dimerization domain in the human immunodeficiency virus (HIV) genome.

Identifier: GO:0051880
Synonyms: G quadruplex DNA binding; G quartet DNA binding; G-DNA binding; G-quartet DNA binding; quadruplex DNA binding; tetraplex DNA binding
Parent terms: is a DNA binding
Child terms with annotated genes: telomeric G-quadruplex DNA binding (2)
Aspect: molecular function
Evidence codes: IBA biological aspect of ancestor; IEA electronic annotation; ISS sequence or structural similarity

Genes annotated directly (3):
- DHX36 (DEAH-box helicase 36): enables, IBA; IEA
- NME2 (non-metastatic cells 2, protein (NM23B) expressed in): enables, ISS
- RAD50 (RAD50 double strand break repair protein): enables, IBA; IEA

Genes annotated directly: enables, IEA (5):
LONP1, PIF1, WRN, BLM, CNBP
